Organism: Homo sapiens
Source: miEAA, GO Annotations mature

microRNAs (1):
- hsa-miR-29b-3p

microRNA set: regulation of epithelium regeneration (GO:1905041)
